# taurine transmembrane transport

Organism: Drosophila melanogaster
Source: Gene Ontology annotations
Aspect: biological process
Evidence codes: IBA biological aspect of ancestor; IDA direct assay; IMP mutant phenotype

The directed movement of taurine into, out of or within a cell, or between cells, by means of some agent such as a transporter or pore.

Genes annotated directly (1):
- Eaat2 (Excitatory amino acid transporter 2): involved in, IDA PMID:15611131; IMP PMID:21484805; IBA

Identifier: GO:0015734
Parent terms: is a alkanesulfonate transmembrane transport; is a nitrogen compound transport
